# D-alanine-D-alanine ligase activity

Organism: Pseudomonas aeruginosa PAO1
Source: Gene Ontology annotations
Aspect: molecular function
Evidence codes: IBA biological aspect of ancestor; IEA electronic annotation

Catalysis of the reaction: 2 D-alanine + ATP = D-alanyl-D-alanine + ADP + 2 H+ + phosphate.

Genes annotated directly (2):
- ddlA (D-alanine--D-alanine ligase): enables, IEA; IBA
- ddlB (D-alanine--D-alanine ligase): enables, IEA; IBA

Identifier: GO:0008716
Parent terms: is a acid-amino acid ligase activity
